Methanothrix thermoacetophila PT: curated Gene Ontology annotations
Source: UniProt-GOA
Evidence codes: ISS sequence or structural similarity

glycine-tRNA ligase activity (molecular function, GO:0004820)
- glyS (Glycine--tRNA ligase): enables, ISS

protein dimerization activity (molecular function, GO:0046983)
- glyS: enables, ISS
